Organism: Arabidopsis thaliana
Source: Gene Ontology annotations
Aspect: biological process
Evidence codes: IBA biological aspect of ancestor; IEA electronic annotation; IEP expression pattern; IGI genetic interaction; IMP mutant phenotype

Genes annotated directly (17):
- AP1 (K-box region and MADS-box transcription factor family protein): acts upstream of or within, IGI with BOP2, BOP1 PMID:20626659 | involved in, IBA
- AT3G52250 (Duplicated homeodomain-like superfamily protein): acts upstream of or within, IGI with AG PMID:23349639
- BOP1 (Ankyrin repeat family protein / BTB/POZ domain-containing protein): acts upstream of or within, IGI with BOP2 PMID:20626659 | involved in, IEA
- BOP2 (Ankyrin repeat family protein / BTB/POZ domain-containing protein): acts upstream of or within, IGI with BOP1 PMID:20626659 | involved in, IEA
- CAL (K-box region and MADS-box transcription factor family protein): acts upstream of or within, IEP PMID:20626659 | involved in, IBA
- CRC (Plant-specific transcription factor YABBY family protein): acts upstream of or within, IGI with RBL PMID:18441215 | involved in, IBA
- ETT (Transcriptional factor B3 family protein / auxin-responsive factor AUX/IAA-like protein): acts upstream of or within, IMP PMID:25187180 | involved in, IBA
- HAT1 (Homeobox-leucine zipper protein 4 (HB-4) / HD-ZIP protein): acts upstream of or within, IGI with CRC PMID:22409594
- HB51 (homeobox 51): acts upstream of or within, IGI with BOP2, BOP1 PMID:20626659
- KNU (C2H2 and C2HC zinc fingers superfamily protein): acts upstream of or within, IMP PMID:19651987 | involved in, IBA
- LFY: acts upstream of or within, IGI with BOP2, BOP1 PMID:20626659
- MIF2 (mini zinc finger 2): acts upstream of or within, IMP PMID:29298836
- PUCHI (Integrase-type DNA-binding superfamily protein): acts upstream of or within, IGI with BOP2, BOP1 PMID:19482972; IMP PMID:19482972 | involved in, IBA
- RBL: acts upstream of or within, IGI with CRC PMID:18441215
- SQN (peptidyl-prolyl cis-trans isomerase / cyclophilin-40 (CYP40) / rotamase): acts upstream of or within, IGI with CRC PMID:18441215
- STM (KNOX/ELK homeobox transcription factor): acts upstream of or within, IGI with AP1 PMID:29743198
- ULT1 (Developmental regulator, ULTRAPETALA): acts upstream of or within, IGI with CRC PMID:18441215

GO term: floral meristem determinacy
The process in which a floral meristem becomes determinate (i.e. ceases to produce lateral organs and may or may not terminally differentiate).
Identifier: GO:0010582
Parent terms: is a developmental process involved in reproduction; is a meristem determinacy; part of flower development
